Organism: Homo sapiens
Source: Probes & Drugs

Targets (4):
- GRM2 (glutamate metabotropic receptor 2): biochemical pActivity 8.41
- GRM3 (glutamate metabotropic receptor 3): biochemical pActivity 8.12
- GRM6 (glutamate metabotropic receptor 6): biochemical pActivity 5.62
- GRM8 (glutamate metabotropic receptor 8): biochemical pActivity 5.14

Compound: LY389795
